TRRAP (transformation/transcription domain associated protein)
Homo sapiens, TFLink, small-scale evidence

Targets (2):
- CCND2 (cyclin D2): inferred by curator [TRRUST]; PMID 29087512, 11511535
- MITF (melanocyte inducing transcription factor): inferred by curator [TRRUST]; PMID 29087512, 15581068
